Organism: Homo sapiens
Source: singleCellBase
Tissue: Pancreas

Markers, PMID 32988401 (2):
- EPCAM (epithelial cell adhesion molecule)
- KRT19 (keratin 19)

Markers, PMID 32988401 (3):
- ZEB1 (zinc finger E-box binding homeobox 1)
- SNAI2 (snail family transcriptional repressor 2)
- CDH2 (cadherin 2)

Markers, PMID 32354994 (1):
- CDH1 (cadherin 1)

Markers, PMID 32988401 (1):
- KRT19 (keratin 19)

Cell type: Epithelial cells, Pancreas
Subtypes: Ductal epithelial cells; Epithelial mesenchymal transition like cells
Papers: Single-cell transcriptome analysis of tumor and stromal compartments of pancreatic ductal adenocarcinoma primary tumors and metastatic lesions | Single-cell resolution analysis of the Human pancreatic ductal progenitor cell niche
